natural killer cell chemotaxis (GO:0035747)
Homo sapiens, miEAA, GO Annotations indirect mature

microRNAs (67):
hsa-miR-101-3p hsa-miR-10a-5p hsa-miR-10b-5p hsa-miR-125a-5p hsa-miR-125b-5p hsa-miR-126-3p hsa-miR-127-3p hsa-miR-1277-5p hsa-miR-142-3p hsa-miR-148b-3p hsa-miR-190a-3p hsa-miR-196b-5p hsa-miR-199a-5p hsa-miR-25-3p hsa-miR-25-5p hsa-miR-26a-5p hsa-miR-26b-5p hsa-miR-27a-3p hsa-miR-29b-3p hsa-miR-30a-5p hsa-miR-3163 hsa-miR-32-5p hsa-miR-329-3p hsa-miR-34a-5p hsa-miR-362-3p
hsa-miR-3622a-3p hsa-miR-3622b-3p hsa-miR-363-3p hsa-miR-367-3p hsa-miR-3689a-5p hsa-miR-3689b-5p hsa-miR-3689e hsa-miR-3689f hsa-miR-3941 hsa-miR-410-3p hsa-miR-4433a-3p hsa-miR-4679 hsa-miR-4690-3p hsa-miR-4768-3p hsa-miR-4786-5p hsa-miR-4789-3p hsa-miR-4789-5p hsa-miR-500a-3p hsa-miR-5011-5p hsa-miR-511-3p hsa-miR-544b hsa-miR-548a-3p hsa-miR-548ar-3p hsa-miR-548az-3p hsa-miR-548e-3p
hsa-miR-548f-3p hsa-miR-548g-3p hsa-miR-5580-3p hsa-miR-5582-3p hsa-miR-5685 hsa-miR-582-5p hsa-miR-603 hsa-miR-655-5p hsa-miR-658 hsa-miR-663a hsa-miR-6765-3p hsa-miR-6807-5p hsa-miR-7-5p hsa-miR-7162-3p hsa-miR-8485 hsa-miR-92a-3p hsa-miR-92b-3p
